Gene list: 19249085-TableE4
Species: Homo sapiens
Database: Harmonizome dataset GeneSigDB Published Gene Signatures
Study: PMID:19249085
Link: http://genesigdb.org/genesigdb/signaturedetail.jsp?signatureId=19249085-TableE4
Set type: PubMedID
Association: gene-PubMedID associations by PubMedID of publication reporting gene signature
Measurement: association by data aggregation

Genes (52):
- ACTB (actin beta)
- ADAM8 (ADAM metallopeptidase domain 8)
- ALOX15 (arachidonate 15-lipoxygenase)
- ATF3 (activating transcription factor 3)
- BASP1 (brain abundant membrane attached signal protein 1)
- C1QB (complement C1q B chain)
- CCL11 (C-C motif chemokine ligand 11)
- CCL2 (C-C motif chemokine ligand 2)
- CCL8 (C-C motif chemokine ligand 8)
- CD52 (CD52 molecule)
- CD83 (CD83 molecule)
- CH25H (cholesterol 25-hydroxylase)
- CLCA3P (chloride channel accessory 3, pseudogene)
- COL3A1 (collagen type III alpha 1 chain)
- COL6A2 (collagen type VI alpha 2 chain)
- CRELD2 (CRELD disulfide isomerase 2)
- CTSB (cathepsin B)
- CTSK (cathepsin K)
- CTSS (cathepsin S)
- CTSZ (cathepsin Z)
- CXCL1 (C-X-C motif chemokine ligand 1)
- CXCL12 (C-X-C motif chemokine ligand 12)
- CXCL13 (C-X-C motif chemokine ligand 13)
- CXCL5 (C-X-C motif chemokine ligand 5)
- EPRS1 (glutamyl-prolyl-tRNA synthetase 1)
- F10 (coagulation factor X)
- GATM (glycine amidinotransferase)
- GCLC (glutamate-cysteine ligase catalytic subunit)
- IFI30 (IFI30 lysosomal thiol reductase)
- IGF1 (insulin like growth factor 1)
- IGFBP3 (insulin like growth factor binding protein 3)
- IL33R (interleukin 33 receptor)
- IRF4 (interferon regulatory factor 4)
- LCN2 (lipocalin 2)
- LILRB4 (leukocyte immunoglobulin like receptor B4)
- LTBP4 (latent transforming growth factor beta binding protein 4)
- LY86 (lymphocyte antigen 86)
- MAPT (microtubule associated protein tau)
- MEST (mesoderm specific transcript)
- MKI67 (marker of proliferation Ki-67)
- MMP12 (matrix metallopeptidase 12)
- MUC5AC (mucin 5AC, oligomeric mucus/gel-forming)
- MYH6 (myosin heavy chain 6)
- MYL7 (myosin light chain 7)
- PON1 (paraoxonase 1)
- RETNLB (resistin like beta)
- SERPINA3 (serpin family A member 3)
- SLC5A1 (solute carrier family 5 member 1)
- SPP1 (secreted phosphoprotein 1)
- TFPI2 (tissue factor pathway inhibitor 2)
- THBS1 (thrombospondin 1)
- TNS2 (tensin 2)
